GO term: transcription factor TFTC complex
Species: Rattus norvegicus
Database: Gene Ontology annotations
Description: A protein complex that does not contain either a TATA-binding protein (TBP) or a TBP-like factor, but is composed of several TAFIIs and other proteins, including a histone acetyltransferase. This complex is able to nucleate transcription initiation by RNA polymerase II, can mediate transcriptional activation, and has histone acetyltransferase activity.
Identifier: GO:0033276
Parent terms: is a SAGA-type complex; is a RNA polymerase II transcription regulator complex; part of RNA polymerase II, holoenzyme
Aspect: cellular component
Evidence codes: IBA biological aspect of ancestor; IEA electronic annotation; ISO sequence orthology

Genes annotated directly (2):
- Taf9 (TATA-box binding protein associated factor 9): part of, IBA; ISO
- ENSRNOG00000068380: part of, IBA

Genes annotated directly: part of, ISO (5):
- Trrap (transformation/transcription domain-associated protein)
- Taf9b (TATA-box binding protein associated factor 9b)
- Taf5l1 (TATA-box binding protein associated factor 5 like 1)
- Supt3h (SPT3 homolog, SAGA and STAGA complex component)
- Taf10 (TATA-box binding protein associated factor 10)

Genes annotated directly: part of, IEA; ISO (8):
Kat2a, Tada3, Taf12, Taf2, Taf4, Taf5, Taf6, Taf7
